microRNA set: non-motile cilium assembly
Species: Mus musculus
Database: miEAA, miRPathDB GO Biological process mature

microRNAs (1):
mmu-miR-16-5p
